microRNA set: EML3
Species: Homo sapiens
Database: miEAA, NPInter mature

microRNAs (7):
- hsa-miR-96-5p
- hsa-miR-212-5p
- hsa-miR-9-5p
- hsa-miR-370-3p
- hsa-miR-1306-3p
- hsa-miR-1271-3p
- hsa-miR-1251-5p
